GO term: wax biosynthetic process
Species: Bos taurus
Database: Gene Ontology annotations
Description: The chemical reactions and pathways resulting in the formation of wax, which includes C16 and C18 fatty acids.
Identifier: GO:0010025
Synonyms: wax anabolism; wax biosynthesis; wax formation; wax synthesis
Parent terms: is a wax metabolic process; is a fatty acid derivative biosynthetic process
Aspect: biological process
Evidence codes: IEA electronic annotation

Genes annotated directly (1):
- FAR2 (fatty acyl-CoA reductase 2): involved in, IEA
